Gene list: aryl hydrocarbon receptor complex
Species: Homo sapiens
Database: Harmonizome dataset COMPARTMENTS Text-mining Protein Localization Evidence Scores
Description: A protein complex that acts as an aryl hydrocarbon (Ah) receptor. Cytosolic and nuclear Ah receptor complexes have different subunit composition, but both contain the ligand-binding subunit AhR. (Gene Ontology, GO_0034751)
Set type: cellular component
Association: protein-cellular component associations from automated text-mining of biomedical literature
Measurement: association by text-mining

Genes (55):
AHR, CYP1A1, RSF1, CYP1B1, AIP, ARNT, CYP1A2, PDE2A, HSP90AA1, ESR1, OTC, CSK, SLCO4C1, PPIG, HSP90AB1, UGT1A8, FKBP4, ARNT2, CYP3A4, HES1, CUL4B, UGT1A3, UGT1A7, UGT1A10, UGT1A4,
UGT1A5, UGT1A9, KLF6, HRC, LGALS4, PPID, FKBP1A, UGT1A1, AKR1A1, ST13, TEF, SERPINB2, TDO2, HIF1A, AHSG, USF2, UBA1, NR5A2, ENTPD2, B3GAT2, CTSD, SRC, TSPO, NCOA2, GNAS,
TCHH, PKM, GSTP1, NR1I3, NQO1
